Organism: Homo sapiens
Source: MSigDB 2026.2.Hs, GO biological process

Members (28):
- PGM2 (phosphoglucomutase 2)
- ATG12 (autophagy related 12)
- ADCY10 (adenylate cyclase 10)
- PPP1CA (protein phosphatase 1 catalytic subunit alpha)
- INS (insulin)
- WIPI1 (WD repeat domain, phosphoinositide interacting 1)
- PHKG1 (phosphorylase kinase catalytic subunit gamma 1)
- AGL (amylo-alpha-1,6-glucosidase and 4-alpha-glucanotransferase)
- WIPI2 (WD repeat domain, phosphoinositide interacting 2)
- STBD1 (starch binding domain 1)
- ATG2B (autophagy related 2B)
- PPP1R3B (protein phosphatase 1 regulatory subunit 3B)
- RB1CC1 (RB1 inducible coiled-coil 1)
- PHKB (phosphorylase kinase regulatory subunit beta)
- ATG2A (autophagy related 2A)
- PHKA1 (phosphorylase kinase regulatory subunit alpha 1)
- PYGM (glycogen phosphorylase, muscle associated)
- WDR45B (WD repeat domain 45B)
- PGM1 (phosphoglucomutase 1)
- GAA (alpha glucosidase)
- PYGB (glycogen phosphorylase B)
- AKR1E2 (aldo-keto reductase family 1 member E2)
- ATG3 (autophagy related 3)
- MGAM (maltase-glucoamylase)
- WDR45 (WD repeat domain 45)
- PYGL (glycogen phosphorylase L)
- GABARAPL1 (GABA type A receptor associated protein like 1)
- PHKG2 (phosphorylase kinase catalytic subunit gamma 2)

Set: GOBP_POLYSACCHARIDE_CATABOLIC_PROCESS
polysaccharide catabolic process
Exact source: GO:0000272
